increased histone H4-K16 acetylation at silent mating-type cassette during vegetative growth
Schizosaccharomyces pombe, PomBase single-locus phenotype annotations

A cellular process phenotype observed in the vegetative growth phase of the life cycle in which the acetylation of lysine at position 16 of histone H4 in silent mating-type cassettes occurs to a higher extent than normal.

Identifier: FYPO:0008174
Parent terms: is a increased histone H4-K16 acetylation during vegetative growth

Genes whose perturbation gives this phenotype (2):
- atf1 (Atf-CREB family transcription factor Atf1): atf1delta (deletion, Chromatin immunoprecipitation experiment) PMID:15292231
- clr6 (class 1 histone deacetylase Clr6): clr6-1 (amino_acid_mutation, Not assayed or wild type, Chromatin immunoprecipitation experiment) PMID:15292231
